Organism: Homo sapiens
Source: Harmonizome dataset HuGE Navigator Gene-Phenotype Associations
Set type: phenotype
Association: gene-phenotype associations by automated GWAS curation
Measurement: genetic association by text-mining

Genes (68):
- CRYBB3 (crystallin beta B3)
- TAFA1 (TAFA chemokine like family member 1)
- CTNND2 (catenin delta 2)
- GALT (galactose-1-phosphate uridylyltransferase)
- GPX1 (glutathione peroxidase 1)
- MTHFR (methylenetetrahydrofolate reductase)
- GSTM1 (glutathione S-transferase mu 1)
- APOE (apolipoprotein E)
- FTL (ferritin light chain)
- NFE2L2 (NFE2 like bZIP transcription factor 2)
- PPARD (peroxisome proliferator activated receptor delta)
- GJA3 (gap junction protein alpha 3)
- SLC40A1 (solute carrier family 40 member 1)
- UCHL1 (ubiquitin C-terminal hydrolase L1)
- GSTO1 (glutathione S-transferase omega 1)
- SLC16A12 (solute carrier family 16 member 12)
- CCDC190 (coiled-coil domain containing 190)
- LIM2 (lens intrinsic membrane protein 2)
- SOD3 (superoxide dismutase 3)
- GALNT16 (polypeptide N-acetylgalactosaminyltransferase 16)
- EPHA2 (EPH receptor A2)
- ERCC2 (ERCC excision repair 2, TFIIH core complex helicase subunit)
- TAC1 (tachykinin precursor 1)
- SOD2 (superoxide dismutase 2)
- BLM (BLM RecQ like helicase)
- ZNF616 (zinc finger protein 616)
- XRCC1 (X-ray repair cross complementing 1)
- GSTO2 (glutathione S-transferase omega 2)
- GJA8 (gap junction protein alpha 8)
- GABRR1 (gamma-aminobutyric acid type A receptor subunit rho1)
- GSTT1 (glutathione S-transferase theta 1)
- DMPK (DM1 protein kinase)
- KEAP1 (kelch like ECH associated protein 1)
- HSF4 (heat shock transcription factor 4)
- HSPA1B (heat shock protein family A (Hsp70) member 1B)
- AIPL1 (AIP like 1 HSP90 co-chaperone)
- GALK1 (galactokinase 1)
- HSPA1L (heat shock protein family A (Hsp70) member 1 like)
- ERCC6 (ERCC excision repair 6, chromatin remodeling factor)
- LOXL1 (lysyl oxidase like 1)
- FTO (FTO alpha-ketoglutarate dependent dioxygenase)
- WRN (WRN RecQ like helicase)
- APEX1 (apurinic/apyrimidinic endodeoxyribonuclease 1)
- KLC1 (kinesin light chain 1)
- IFNGR1 (interferon gamma receptor 1)
- IL13 (interleukin 13)
- NAT2 (N-acetyltransferase 2)
- LMNA (lamin A/C)
- CCDC102A (coiled-coil domain containing 102A)
- RPS6KA2 (ribosomal protein S6 kinase A2)
- SOD1 (superoxide dismutase 1)
- APP (amyloid beta precursor protein)
- AKR1B1 (aldo-keto reductase family 1 member B)
- SLC23A1 (solute carrier family 23 member 1)
- EZR (ezrin)
- KIAA1671 (KIAA1671)
- LCT (lactase)
- HSPA1A (heat shock protein family A (Hsp70) member 1A)
- OGG1 (8-oxoguanine DNA glycosylase)
- NEDD9 (neural precursor cell expressed, developmentally down-regulated 9)
- SLC23A2 (solute carrier family 23 member 2)
- CRYAA (crystallin alpha A)
- GABRR2 (gamma-aminobutyric acid type A receptor subunit rho2)
- CRYGB (crystallin gamma B)
- GBA3 (glucosylceramidase beta 3 (gene/pseudogene))
- CRYGA (crystallin gamma A)
- MIP (major intrinsic protein of lens fiber)
- CAT (catalase)

Gene set: Cataract
A lens disease characterized by clouding of the lens inside the eye which leads to a decrease in vision. (Human Disease Ontology, DOID_83)
